# sphingolipid biosynthetic process

Organism: Bos taurus
Source: Gene Ontology annotations
Aspect: biological process
Evidence codes: IBA biological aspect of ancestor; IDA direct assay; IEA electronic annotation; ISS sequence or structural similarity

The chemical reactions and pathways resulting in the formation of sphingolipids, any of a class of lipids containing the long-chain amine diol sphingosine or a closely related base (a sphingoid).

Genes annotated directly (3):
- HACD2 (3-hydroxyacyl-CoA dehydratase 2): involved in, IBA; IEA; ISS
- KDSR (3-ketodihydrosphingosine reductase): involved in, IDA PMID:17420465; IEA; ISS; IBA
- SPTSSB (serine palmitoyltransferase small subunit B): acts upstream of or within, ISS

Genes annotated directly: involved in, IEA (4):
- ACER1 (alkaline ceramidase 1)
- B3GNT5 (UDP-GlcNAc:betaGal beta-1,3-N-acetylglucosaminyltransferase 5)
- DEGS1 (delta 4-desaturase, sphingolipid 1)
- DEGS2 (delta 4-desaturase, sphingolipid 2)

Genes annotated directly: involved in, IBA (7):
- HACD4 (3-hydroxyacyl-CoA dehydratase 4)
- E1BBK7
- ELOVL7 (ELOVL fatty acid elongase 7)
- HACD1 (3-hydroxyacyl-CoA dehydratase 1)
- ELOVL3 (ELOVL fatty acid elongase 3)
- ELOVL5 (ELOVL fatty acid elongase 5)
- HACD3 (3-hydroxyacyl-CoA dehydratase 3)

Further genes annotated to more specific terms (43):
SPTSSA, ACER2, ST6GALNAC6, GAL3ST1, CERS2, ST6GALNAC4, ACER3, ASAH1, SPTLC1, B4GALT6, FA2H, ASAH2, CERT1, ST6GALNAC5, PLEKHA8, ST8SIA3, SAMD8, ST3GAL2, CERS1, SMPD5, FUT9, PNPLA1, B4GALT4, CERS6, ALOXE3,
ALOX12B, CERS5, ST8SIA2, SMPD4, GBA1, SMPD1, CERS4, ST8SIA6, CYP4F22, FUT4, ST8SIA4, SGMS2, SPHK2, ST3GAL1, OSBP, CERS3, MECR, SGMS1

Identifier: GO:0030148
Synonyms: sphingolipid anabolism; sphingolipid biosynthesis; sphingolipid formation; sphingolipid synthesis
Parent terms: is a sphingolipid metabolic process; is a lipid biosynthetic process
Child terms with annotated genes: sphinganine-1-phosphate biosynthetic process (1); sphingomyelin biosynthetic process (10); glycosphingolipid biosynthetic process (19); ceramide biosynthetic process (38); sphingoid biosynthetic process (10)
